# DOMORIC ACID

Organism: Homo sapiens
Source: Probes & Drugs

Targets (5):
- GRIK1 (glutamate ionotropic receptor kainate type subunit 1): biochemical pActivity 8.96
- GRIA4 (glutamate ionotropic receptor AMPA type subunit 4): biochemical pActivity 4.92
- GRIK2 (glutamate ionotropic receptor kainate type subunit 2): biochemical pActivity 8.23
- GRIK4 (glutamate ionotropic receptor kainate type subunit 4): biochemical pActivity 7.4
- GRIK3 (glutamate ionotropic receptor kainate type subunit 3): biochemical pActivity 8.42
